Set: high-density lipoprotein particle
Species: Homo sapiens
Database: Harmonizome dataset COMPARTMENTS Curated Protein Localization Evidence Scores
Description: A lipoprotein particle with a high density (typically 1.063-1.21 g/ml) and a diameter of 5-10 nm that contains APOAs and may contain APOCs and APOE; found in blood and carries lipids from body tissues to the liver as part of the reverse cholesterol transport process. (Gene Ontology, GO_0034364)
Set type: cellular component
Association: protein-cellular component associations by integrating evidence from manual literature curation
Measurement: association by literature curation

Genes (25):
- APOC4 (apolipoprotein C4)
- APOA5 (apolipoprotein A5)
- APOA1 (apolipoprotein A1)
- APOA4 (apolipoprotein A4)
- APOA2 (apolipoprotein A2)
- PON1 (paraoxonase 1)
- CLU (clusterin)
- LCAT (lecithin-cholesterol acyltransferase)
- HPR (haptoglobin-related protein)
- CETP (cholesteryl ester transfer protein)
- APOL1 (apolipoprotein L1)
- APOC1 (apolipoprotein C1)
- APOH (apolipoprotein H)
- APOM (apolipoprotein M)
- APOE (apolipoprotein E)
- APOC2 (apolipoprotein C2)
- APOC3 (apolipoprotein C3)
- SAA2 (serum amyloid A2)
- SAA4 (serum amyloid A4, constitutive)
- LIPC (lipase C, hepatic type)
- HDLBP (high density lipoprotein binding protein)
- APOF (apolipoprotein F)
- GPIHBP1 (glycosylphosphatidylinositol anchored high density lipoprotein binding protein 1)
- APOO (apolipoprotein O)
- SAA1 (serum amyloid A1)
